Organism: Homo sapiens
Source: Probes & Drugs

Targets (5):
- MMP14 (matrix metallopeptidase 14): biochemical pActivity 6.84
- MMP2 (matrix metallopeptidase 2): biochemical pActivity 7.62
- MMP3 (matrix metallopeptidase 3): biochemical pActivity 4.63
- MMP8 (matrix metallopeptidase 8): biochemical pActivity 5.99
- MMP9 (matrix metallopeptidase 9): biochemical pActivity 6.06

Compound: ND322 HCl
